# Dermatomyositis

Organism: Homo sapiens
Source: DisGeNET, curated associations
Class: Disease or Syndrome

Associated genes (6):
- TNF (tumor necrosis factor): score 0.40; CTD; 1 papers
- IL1B (interleukin 1 beta): score 0.35; CTD; 1 papers
- IL1A (interleukin 1 alpha): score 0.32; CTD; 1 papers
- C2 (complement C2): score 0.31; CTD; 1 papers
- C9 (complement C9): score 0.31; CTD; 1 papers
- HLA-B (major histocompatibility complex, class I, B): score 0.31; CTD; 1 papers

UMLS: C0011633
